# ureter development

Organism: Sus scrofa
Source: Gene Ontology annotations
Aspect: biological process
Evidence codes: IEA electronic annotation

The process whose specific outcome is the progression of the ureter over time, from its formation to the mature structure. The ureter is a muscular tube that transports urine from the kidney to the urinary bladder or from the Malpighian tubule to the hindgut.

Genes annotated directly: involved in, IEA (4):
TBX18 NPHP3 FOXF1 SOX17

Further genes annotated to more specific terms (2):
OSR1 SOX9

Identifier: GO:0072189
Parent terms: is a tube development; is a animal organ development; part of renal system development
Child terms with annotated genes: ureter urothelium development (2)
